DMPK
Homo sapiens, Harmonizome dataset KEA Substrates of Kinases

dystrophia myotonica-protein kinase. The protein encoded by this gene is a serine-threonine kinase that is closely related to other kinases that interact with members of the Rho family of small GTPases. Substrates for this enzyme include myogenin, the beta-subunit of the L-type calcium channels, and phospholemman. The 3' untranslated region of this gene contains 5-37 copies of a CTG trinucleotide repeat. Expansion of this unstable motif to 50-5,000 copies causes myotonic dystrophy type I, which increases in severity with increasing repeat element copy number. Repeat expansion is associated with condensation of local chromatin structure that disrupts the expression of genes in this region. Several alternatively spliced transcript variants of this gene have been described, but the full-length nature of some of these variants has not been determined. [provided by RefSeq, Jul 2008] (NCBI Entrez Gene Database, 1760)

Link: http://www.ncbi.nlm.nih.gov/gene/1760
Set type: kinase
Association: substrate-kinase associations from low-throughput or high-throughput phosphoproteomics data
Measurement: association by data aggregation

Genes (4):
PPP1R12A, PPP1R12B, RAC1, SRF
